Transcription factor: CEBPG (CCAAT enhancer binding protein gamma)
Species: Homo sapiens
Database: ChEA3 tissue library, colon
Content: genes co-expressed with the factor in samples of this tissue

Co-expressed genes (300):
AIFM2, PRSS3, PSMD10, BLOC1S4, OTUB1, CTC-487M23.8, ABHD13, BFAR, FAM162A, PPP1R7, TRIP4, MRFAP1L1, GSS, DMAC1, TMEM187, RAB7A, RP11-196G11.1, PEX14, DTNBP1, MFSD8, LONRF3, MAT2B, RIT1, ATP6AP1, ACOT8,
SQOR, UFM1, TPM3, TMEM183A, GARIN5A, SH3BGRL3, RP11-474G23.1, CAAP1, TMBIM1, MARCHF3, NELFE, P2RY2, JSRP1, COMMD7, CALML4, PIP4K2C, ERLN, SDAD1, ZNF706, KGD4, SMIM15, OSGIN1, ZNRF2, SIRT7, F8A3,
STAM2, PBDC1, EXOSC3, OGDH, RETREG3, NOL7, RP11-77K12.1, PLPP6, CCNT2, SLC29A3, SRPRB, CISD1, PCTP, CAMTA1, ATP5MJ, FPGT, SPA17, TBC1D31, BOLA3, EIF2B1, TENT2, GTF2E1, MRPL36, C10orf95, WASH3P,
ATF1, PIN1, SMAP1, ATP5PF, CWC22, STK16, SNX8, GRHL2, COA4, RAD51B, POLR2I, MPV17, ABCC11, MANSC1, C1orf210, DHRS4, BTD, COA5, ATP5IF1, CCL15-CCL14, HIKESHI, PDCL3, ADRM1, EMC4, ZNF226,
TMEM230, MIX23, AL358852.1, RAB2A, PRXL2B, ACTN4, COPS5, CCDC159, IQSEC2, TMED5, PIGF, RP11-977G19.10, RP11-561C5.4, DPY19L2P3, AUP1, TTC17, SUCLG1, RP11-79P5.10, RNF5, TMEM258, OXNAD1, PRR15L, LACTB, TIGD2, PEX16,
PTPDC1, YIPF2, CHMP6, ADGRF3, RP11-371E8.4, DYNLRB1, ANAPC10, TSLIG1, DR1, YIPF5, AC104532.2, SSH3, UQCC5, AK8, GTPBP8, RP11-1134I14.2, CTTN, FSAF1, RBIS, TATDN1, TMLHE, PKN2, LAMTOR3, METAP1, ATP6V1E1,
ATP23, RBX1, LURAP1L, HAUS7, C14orf119, ZNF232, COX6B1, DNAJC19, COX6C, NDUFB6, KRT8, NDUFA12, MMEL1, AKAP7, BHLHE41, FKBP2, FARS2, ABHD14B, STX8, ISCA1, KCTD14, COPZ1, RPP25L, ALG6, RP11-475E11.9,
PEX11B, NDUFC2-KCTD14, ZNF576, TMBIM4, SLC25A15, INTS4, SBDSP1, GNG12, EIF4G2, CDPF1, TSTD1, LYPLA2, SPRTN, RP11-80H5.5, DAD1, C1orf74, OGFOD1, HTATIP2, MRPL44, PIBF1, TTC33, DHRS4L2, PMF1-BGLAP, RP11-244H3.4, NDUFB5,
MRPL43, MCEE, LRRC24, PIK3R2, ANXA4, RPH3AL, ZNF687, COPE, CHCHD3, ARL6IP6, OSGEPL1, RNF146, ECD, NUDT16L2P, ZNG1F, ZNF606, CDK8, JOSD2, NDUFA7, DNAJC15, DCAF6, ZNF691, IFI35, COA3, C19orf53,
MCTS1, ALDH3A2, GPR35, MIF, BRME1, SCEL, TMEM69, SNAPC2, CD63, ZFAND6, SRP14, CDADC1, GTF3C5, GALT, RPS26, RHPN2, ETFRF1, ZCCHC10, GNG5, SLC39A11, TXNDC17, GDF9, MRPL12, DNAJB9, STX5,
ATP6V0D1, UGDH, GMCL1, ORC3, TTLL4, RP11-20I23.3, GCNT3, TMEM143, ATOH1, SLC25A3, DDX20, RFFL, DNAJC17, SFT2D1, ZFP64, POLR2K, STOML2, ATAT1, SOX30, GATB, METTL14, PDCD10, SOCS4, ZDHHC13, CENPM,
UBL4A, KDELR1, MKRN2OS, UBALD1, NDUFB10, PRRG2, ALDH2, TIMM8A, SARNP, RP1-34B20.21, RNLS, MIEN1, DDX49, TCHP, LGALS3, POMK, NUPR1, PLRG1, H4C5, BRK1, KAAG1, TMSB4XP4, TSG101, CH507-9B2.1, CDK2AP2
